Organism: Mus musculus
Source: MSigDB 2026.2.Mm, Mammalian Phenotype Ontology

Members (33):
- Ryr1 (ryanodine receptor 1, skeletal muscle)
- Hat1 (histone aminotransferase 1)
- Coq8a (coenzyme Q8A)
- Zfp106 (zinc finger protein 106)
- Klhl31 (kelch-like 31)
- Arsb (arylsulfatase B)
- Samd1 (sterile alpha motif domain containing 1)
- Lmna (lamin A)
- Hoxb1 (homeobox B1)
- Orai1 (ORAI calcium release-activated calcium modulator 1)
- Large1 (LARGE xylosyl- and glucuronyltransferase 1)
- Hspb8 (heat shock protein family B (small) member 8)
- Dmd (dystrophin, muscular dystrophy)
- Hprt1 (hypoxanthine phosphoribosyltransferase 1)
- Capn3 (calpain 3)
- Ank1 (ankyrin 1, erythroid)
- Acvr1 (activin A receptor, type 1)
- Sgcb (sarcoglycan, beta (dystrophin-associated glycoprotein))
- Asnsd1 (asparagine synthetase domain containing 1)
- Fkrp (fukutin related protein)
- Myh4 (myosin, heavy polypeptide 4, skeletal muscle)
- Pfkm (phosphofructokinase, muscle)
- Epg5 (ectopic P-granules 5 autophagy tethering factor)
- Pacsin3 (protein kinase C and casein kinase substrate in neurons 3)
- Des (desmin)
- Synm (synemin, intermediate filament protein)
- Bag3 (BCL2-associated athanogene 3)
- Flnc (filamin C, gamma)
- Mymx (myomixer, myoblast fusion factor)
- Cfl2 (cofilin 2, muscle)
- Dysf (dysferlin)
- Myof (myoferlin)
- Hmbs (hydroxymethylbilane synthase)

Set: MP_SKELETAL_MUSCLE_DEGENERATION
pathological deterioration of skeletal muscle tissue, often accompanied by loss of function
Exact source: MP:0009415
